Organism: Homo sapiens
Source: DoRothEA, low-confidence levels D and E
Confidence scale: A (highest, curated) to E (lowest, predicted from motifs or co-expression)

Confidence E, positive mode of regulation (45):
- ATMIN (ATM interactor)
- CDC23 (cell division cycle 23)
- CENPBD1P (CENPB DNA-binding domain containing 1, pseudogene)
- CHAMP1 (chromosome alignment maintaining phosphoprotein 1)
- DHX57 (DExH-box helicase 57)
- FUBP3 (far upstream element binding protein 3)
- GOSR1 (golgi SNAP receptor complex member 1)
- GTF2H3 (general transcription factor IIH subunit 3)
- HIF1AN (hypoxia inducible factor 1 subunit alpha inhibitor)
- ICE1 (interactor of little elongation complex ELL subunit 1)
- KBTBD4 (kelch repeat and BTB domain containing 4)
- KLHL27 (kelch like family member 27)
- MED1 (mediator complex subunit 1)
- MOCS3 (molybdenum cofactor synthesis 3)
- MRPL35 (mitochondrial ribosomal protein L35)
- POLR1B (RNA polymerase I subunit B)
- POM121 (POM121 transmembrane nucleoporin)
- RALGAPB (Ral GTPase activating protein non-catalytic subunit beta)
- SDAD1 (SDA1 domain containing 1)
- SLC30A5 (solute carrier family 30 member 5)
- SLC7A6OS (solute carrier family 7 member 6 opposite strand)
- SPRTN (SprT-like N-terminal domain)
- THUMPD3 (THUMP domain 3 tRNA guanosine methyltransferase)
- TIRAP (TIR domain containing adaptor protein)
- TPR (translocated promoter region, nuclear basket protein)
- TRAPPC10 (trafficking protein particle complex subunit 10)
- ZBTB39 (zinc finger and BTB domain containing 39)
- ZBTB6 (zinc finger and BTB domain containing 6)
- ZNF175 (zinc finger protein 175)
- ZNF181 (zinc finger protein 181)
- ZNF200 (zinc finger protein 200)
- ZNF287 (zinc finger protein 287)
- ZNF45 (zinc finger protein 45)
- ZNF549 (zinc finger protein 549)
- ZNF551 (zinc finger protein 551)
- ZNF557 (zinc finger protein 557)
- ZNF606 (zinc finger protein 606)
- ZNF611 (zinc finger protein 611)
- ZNF699 (zinc finger protein 699)
- ZNF701 (zinc finger protein 701)
- ZNF75A (zinc finger protein 75A)
- ZNF778 (zinc finger protein 778)
- ZSCAN20 (zinc finger and SCAN domain containing 20)
- ZSCAN25 (zinc finger and SCAN domain containing 25)
- ZSCAN29 (zinc finger and SCAN domain containing 29)

Transcription factor: ZSCAN32 (zinc finger and SCAN domain containing 32)
